Organism: Sus scrofa
Source: Gene Ontology annotations
Aspect: biological process
Evidence codes: IBA biological aspect of ancestor; IEA electronic annotation

Genes annotated directly (4):
- ANKRD13A (ankyrin repeat domain 13A): involved in, IBA
- ANKRD13B (ankyrin repeat domain 13B): involved in, IBA
- ANKRD13D (ankyrin repeat domain 13D): involved in, IBA
- LRPAP1 (LDL receptor related protein associated protein 1): involved in, IEA

Further genes annotated to more specific terms (59):
- AAK1 (AP2 associated kinase 1)
- ACADS (acyl-CoA dehydrogenase short chain)
- ADIPOQ (adiponectin, C1Q and collagen domain containing)
- APLN (apelin)
- APLNR (apelin receptor)
- APOC3 (apolipoprotein C3)
- ARAP1 (ArfGAP with RhoGAP domain, ankyrin repeat and PH domain 1)
- ARC (activity regulated cytoskeleton associated protein)
- ARRB1 (arrestin beta 1)
- ARRB2 (arrestin beta 2)
- ATAD1 (ATPase family AAA domain containing 1)
- BICD1 (BICD cargo adaptor 1)
- BMP2K (BMP2 inducible kinase)
- C3 (complement C3)
- CBL (Cbl proto-oncogene)
- CCDC32 (coiled-coil domain containing 32)
- CD63 (CD63 molecule)
- CLU (clusterin)
- DAB2 (DAB adaptor protein 2)
- DGKD (diacylglycerol kinase delta)
- DKK1 (dickkopf WNT signaling pathway inhibitor 1)
- DRD4 (dopamine receptor D4)
- EGF (epidermal growth factor)
- FLOT1 (flotillin 1)
- FMR1 (Fragile X messenger ribonucleoprotein 1)
- GREM1 (gremlin 1, DAN family BMP antagonist)
- GSG1L (GSG1 like)
- HFE (homeostatic iron regulator)
- HIP1 (huntingtin interacting protein 1)
- IQSEC1 (IQ motif and Sec7 domain ArfGEF 1)
- IQSEC2 (IQ motif and Sec7 domain ArfGEF 2)
- IQSEC3 (IQ motif and Sec7 domain ArfGEF 3)
- ITGB3 (integrin subunit beta 3)
- LDLRAP1 (low density lipoprotein receptor adaptor protein 1)
- NCDN (neurochondrin)
- NEU3 (neuraminidase 3)
- NUMB (NUMB endocytic adaptor protein)
- PCSK9 (proprotein convertase subtilisin/kexin type 9)
- PLCG2 (phospholipase C gamma 2)
- PPT1 (palmitoyl-protein thioesterase 1)
- RAB21 (RAB21, member RAS oncogene family)
- RABEP1 (rabaptin, RAB GTPase binding effector protein 1)
- RNF216 (ring finger protein 216)
- RSPO1 (R-spondin 1)
- SERPINE1 (serpin family E member 1)
- SFRP4 (secreted frizzled related protein 4)
- SMAP1 (small ArfGAP 1)
- SUSD4 (sushi domain containing 4)
- SYK (spleen associated tyrosine kinase)
- TAMALIN (trafficking regulator and scaffold protein tamalin)
- TBC1D5 (TBC1 domain family member 5)
- TF (transferrin)
- UBQLN2 (ubiquilin 2)
- UNC119 (unc-119 lipid binding chaperone)
- USH1G (USH1 protein network component sans)
- VAC14 (VAC14 component of PIKFYVE complex)
- VEGFA (vascular endothelial growth factor A)
- VTN (vitronectin)
- WNT3A (Wnt family member 3A)

GO term: regulation of receptor-mediated endocytosis
Any process that modulates the frequency, rate or extent of receptor mediated endocytosis, the uptake of external materials by cells, utilizing receptors to ensure specificity of transport.
Identifier: GO:0048259
Synonyms: regulation of receptor mediated endocytosis
Parent terms: is a regulation of endocytosis; is a regulation of vesicle-mediated transport
Regulates: regulates receptor-mediated endocytosis
Child terms with annotated genes: regulation of receptor internalization (40); positive regulation of receptor-mediated endocytosis (30); negative regulation of receptor-mediated endocytosis (11); regulation of clathrin-dependent endocytosis (11)
